# PC(20:3(5Z,8Z,11Z)/P-18:1(11Z))

Organism: Homo sapiens
Source: Harmonizome dataset HMDB Metabolites of Enzymes
Set type: metabolite
Association: protein-metabolite associations by manual literature curation
Measurement: association by literature curation

Genes (77):
- ABCB4 (ATP binding cassette subfamily B member 4)
- APOA5 (apolipoprotein A5)
- ARFGAP1 (ARF GTPase activating protein 1)
- ATP10A (ATPase phospholipid transporting 10A (putative))
- ATP10B (ATPase phospholipid transporting 10B (putative))
- ATP10D (ATPase phospholipid transporting 10D (putative))
- ATP11A (ATPase phospholipid transporting 11A)
- ATP11B (ATPase phospholipid transporting 11B (putative))
- ATP11C (ATPase phospholipid transporting 11C (ATP11C blood group))
- ATP8A1 (ATPase phospholipid transporting 8A1)
- ATP8A2 (ATPase phospholipid transporting 8A2)
- ATP8B1 (ATPase phospholipid transporting 8B1)
- ATP8B2 (ATPase phospholipid transporting 8B2)
- ATP8B3 (ATPase phospholipid transporting 8B3)
- ATP8B4 (ATPase phospholipid transporting 8B4 (putative))
- ATP9A (ATPase phospholipid transporting 9A)
- BDH1 (3-hydroxybutyrate dehydrogenase 1)
- CEPT1 (choline/ethanolamine phosphotransferase 1)
- CHKA (choline kinase alpha)
- CHPT1 (choline phosphotransferase 1)
- CLC (Charcot-Leyden crystal galectin)
- LCAT (lecithin-cholesterol acyltransferase)
- LPCAT1 (lysophosphatidylcholine acyltransferase 1)
- LPCAT2 (lysophosphatidylcholine acyltransferase 2)
- LPCAT3 (lysophosphatidylcholine acyltransferase 3)
- LRAT (lecithin retinol acyltransferase)
- LYPLA1 (lysophospholipase 1)
- LYPLA2 (lysophospholipase 2)
- MOGAT2 (monoacylglycerol O-acyltransferase 2)
- PCTP (phosphatidylcholine transfer protein)
- PCYT1A (phosphate cytidylyltransferase 1A, choline)
- PCYT1B (phosphate cytidylyltransferase 1B, choline)
- PEBP1 (phosphatidylethanolamine binding protein 1)
- PEBP4 (phosphatidylethanolamine binding protein 4)
- PEMT (phosphatidylethanolamine N-methyltransferase)
- PITPNA (phosphatidylinositol transfer protein alpha)
- PITPNB (phosphatidylinositol transfer protein beta)
- PITPNM1 (phosphatidylinositol transfer protein membrane associated 1)
- PITPNM2 (phosphatidylinositol transfer protein membrane associated 2)
- PITPNM3 (PITPNM family member 3)
- PLA2G10 (phospholipase A2 group X)
- PLA2G12A (phospholipase A2 group XIIA)
- PLA2G12B (phospholipase A2 group XIIB)
- PLA2G15 (phospholipase A2 group XV)
- PLA2G1B (phospholipase A2 group IB)
- PLA2G2A (phospholipase A2 group IIA)
- PLA2G2C (phospholipase A2 group IIC)
- PLA2G2D (phospholipase A2 group IID)
- PLA2G2E (phospholipase A2 group IIE)
- PLA2G2F (phospholipase A2 group IIF)
- PLA2G3 (phospholipase A2 group III)
- PLA2G4A (phospholipase A2 group IVA)
- PLA2G4B (phospholipase A2 group IVB)
- PLA2G4C (phospholipase A2 group IVC)
- PLA2G4D (phospholipase A2 group IVD)
- PLA2G4E (phospholipase A2 group IVE)
- PLA2G4F (phospholipase A2 group IVF)
- PLA2G5 (phospholipase A2 group V)
- PLA2G6 (phospholipase A2 group VI)
- PLB1 (phospholipase B1)
- PLCD3 (phospholipase C delta 3)
- PLD1 (phospholipase D1)
- PLD2 (phospholipase D2)
- PLD3 (phospholipase D family member 3)
- PLD4 (phospholipase D family member 4)
- PLD6 (phospholipase D family member 6)
- PLSCR1 (phospholipid scramblase 1)
- PLSCR2 (phospholipid scramblase 2)
- PLSCR3 (phospholipid scramblase 3)
- PLSCR4 (phospholipid scramblase 4)
- PLSCR5 (phospholipid scramblase family member 5)
- PLTP (phospholipid transfer protein)
- PNPLA6 (patatin like domain 6, lysophospholipase)
- PTDSS1 (phosphatidylserine synthase 1)
- SCGB1A1 (secretoglobin family 1A member 1)
- SGMS1 (sphingomyelin synthase 1)
- SGMS2 (sphingomyelin synthase 2)

Link: http://www.hmdb.ca/metabolites/HMDB08392
